microRNA set: extracellular exosome (GO:0070062)
Species: Mus musculus
Database: miEAA, GO Annotations mature

microRNAs (6):
mmu-miR-155-5p, mmu-miR-9-5p, mmu-miR-124-3p, mmu-miR-146a-5p, mmu-miR-124-5p, mmu-miR-9-3p
